Transcription factor: ZNF668 (zinc finger protein 668)
Species: Homo sapiens
Database: ChEA3 tissue library, osteoblast
Content: genes co-expressed with the factor in samples of this tissue

Co-expressed genes (300):
C2CD2L, RTEL1, RIC8A, DNAJC5, SLC4A2, IGHMBP2, NOL6, GRK2, XPO6, VCP, NCLN, HGS, MIEF1, EIF3B, CDK5R1, CCAR2, LRP8, GNA11, YKT6, CHMP7, HK1, RAB11FIP5, TAOK2, TNPO2, NUDCD3,
CLPTM1L, PPP6R1, USP5, VARS1, STRN4, ACLY, SH3BP5L, MED15, ARHGAP39, ZNF646, ARHGDIA, NPLOC4, PANK4, BRPF1, AP1B1, TATDN2, DHX16, PPP2R1A, FPGS, PAOX, ATG4D, NUP188, HIRA, PPM1F, STYK1,
FLII, MYBBP1A, QSOX2, RRP1B, EIF4H, HIC2, PDCD11, INTS1, RGMB, SLC27A4, B4GALNT3, SLC45A3, RPS6KA4, ZNF598, TBCD, XPO5, ZNF142, BAP1, ANKRD52, SLC52A2, ASB1, MYCL, EHD1, UBE2Z, PIGO,
MICALL1, SMARCA4, PLCB3, FJX1, CCNE1, UCK2, EARS2, TBC1D13, PRR22, SMARCD1, KCTD5, PTPN9, SLC28A3, DBN1, BRD9, MAP7D1, E2F7, PODXL2, VPS33B, CEP170B, PHAF1, MED22, XKR8, MED24, DGCR8,
GCN1, URB2, CAMK2G, AFG3L2, DHX37, DDN, MSTO1, RPTOR, GPRIN1, SPRYD3, AKT1, SH2B3, DNM2, TAF5L, HYOU1, ZNF672, EDC4, UBA1, HBEGF, H3P6, SENP3-EIF4A1, ABCF2, GPC1, IPO4, ESYT1,
DPP3, NUP205, FRMD8, RELT, FSCN1, KLHL18, TEKTIP1, GAS2L1, PTBP1, SRPRA, GTF3C1, GNAI2, ENTREP2, WDR45B, SLC25A13, ZNF408, FAM78A, TUBB6, CHST10, RASA3, CNTROB, FAAP100, CEP85, ERCC2, RIPOR1,
NSUN2, LRRC8E, NRBP1, MSN, PIP4K2C, FICD, TBC1D10B, WDR4, VOPP1, NHLRC1, NCAM1, ATP13A2, GATAD2A, H1-9P, CCDC22, ATOSB, ASPNAT, HMGXB3, NOP2, C3orf52, ELOVL1, CSRNP1, ERCC3, FAM53A, MYO9B,
PSMD2, ZNF77, SUN2, FMNL3, SACK1G, FLNC, CAPN1, ILF3, SPTBN2, CHMP1A, USP36, RTL10, NCS1, GPR156, SEC61A1, TMEM177, POLR1G, MYB, VPS4A, STX1A, NDOR1, UBE2O, VPS37C, PACSIN2, FTSJ1,
FXR2, HGH1, TUBB2A, SNRNP200, EXO5, ABCF3, CORO7, KREMEN2, NELFB, COL13A1, ARHGEF1, FKBP15, AGK, CLUH, TMEM250, ZNF57, MPP3, RP11-872D17.8, POLR1A, DNAJC11, NEIL2, HTT, CFL1, ROBO4, ABCB8,
GRB2, SLC25A22, REEP4, SLC38A12, PAQR4, SLC19A1, RASGRF2, DDX12P, LRP5L, PRPF8, PLEKHB2, C1orf74, ESRRA, TBC1D10A, SRRT, POP1, SH3GL1, PPP6R2, PASK, ATAD3A, NACC1, TMEM109, SEC23B, DGKZ, LARS2,
PIEZO1, ANXA2, GTF3C2, ZNF653, POM121, RUSC2, TUBB, WNT5B, GPATCH1, CNTFR, XIRP1, AREL1, SEC14L1P1, EIF4G1, PITRM1, SLC20A1, ZBTB9, MUL1, SMG5, ATG9A, STK40, HACL2, IGSF8, ZNF696, SF3B2,
KLC2, TBC1D9B, UHRF1, NUP62, KRT79, CPLANE2, IRAK1, RP11-281O15.7, ASS1P12, WDR5, ABHD16B, ZNF473, EPS15L1, CAPN2, TRIM28, HPS6, NKX2-8, RAPGEF1, TMEM201, MTA2, RNF4, NPHP4, SMPD4, BCAR3, ZNF280B
